Organism: Homo sapiens
Source: Harmonizome dataset Pathway Commons Protein-Protein Interactions
Set type: interacting protein
Association: protein-protein associations from low-throughput or high-throughput protein-protein interaction data
Measurement: association by data aggregation

Genes (556):
SNRPD3, MOGS, MATR3, PRKRA, EEF2, RPS6, ZCCHC3, CTNNB1, PHB2, MAPK11, HNRNPD, RPS10, RPS3, CD81, RPL5, IGF2BP2, KDM6B, RBBP4, NOP2, RPL28, HDAC8, RPS16, LAS1L, CHAMP1, ULK2,
IGSF8, RPLP1, MND1, KPNA3, NUP107, POGZ, IRS4, H2BC12L, CBX1, HNRNPH3, NDUFB4, GAPDH, PFKP, ATP5F1A, C2orf69, PIK3CB, MCCC2, H1-2, HNRNPH1, HNRNPK, CKAP5, IQGAP3, TUBG1, NINL, SUV39H1,
SAP30BP, AFG3L2, SMAP1, KIF2A, COQ8A, AGL, CYFIP2, MYL6, INTS1, MYL1, GTF2I, DPM3, NCAPD3, SLC25A22, TOR1AIP1, HNRNPUL1, IGKC, BORCS5, KMT5A, UPF1, CHD3, PRKCA, SRSF5, SSR4, TRRAP,
RPL15, SIRT7, RCOR1, AP3B1, RPL36A, RPS27, LEF1, ERCC6L2, NAT1, RPL31, DNMT1, RACK1, DDX3Y, SCML2, AIRE, EEF1G, DHX16, AHDC1, HNRNPA2B1, H1-10, NCAPG2, HK1, GRPEL1, H2AZ1, TRIM28,
FMN1, TCF7L1, XRN2, FAT1, PABPC1, EIF5B, SFXN1, RPS7, KMT2D, RPL34, CHD4, DHX30, PRKACA, HNRNPAB, H2AC12, TP53, COPE, RPS13, RPL7A, H2AC1, RPS11, TUBB4B, RPS14, RPL35A, H2BC9,
RPL13A, RPS4Y1, USP16, LDHAL6A, KNL1, SIRT1, H2BC14, WDR6, YWHAZ, MTHFD2, IGF2BP3, LDHA, TUBB, IPO5, LDHB, SLFN5, BORCS7, TCF7L2, SAP30L, PHB1, RPL30, RBMX, BRMS1, RPL19, EP300,
RPL13AP3, RBBP5, SRSF6, MAPKAPK3, DIMT1, DNAJA1, UBR1, ZNF33B, HNF4A, HNRNPU, H4C6, CBX6, RPLP0, RPL37A, MBD3, MTA1, PRDM9, KIF20B, SAP30, NEFH, HNRNPR, REST, PCGF1, CEP350, ATF2,
RPS15A, ATP5PO, H2BC5, ILF2, RPS19, ZFR, CENPA, RB1, HNRNPDL, PARP2, RPL4, YBX1, BRWD1, MTA2, PSMC3IP, HNRNPA1L2, TBL1X, DCAF12L2, COPG2, RPL3, NEDD8, MYO1D, H2BC1, TOPAZ1, DOT1L,
SLC25A4, RNF20, BCLAF1, CHAF1A, OGA, ACTA2, CCT5, GATAD2B, PCGF2, H2BC13, SYNCRIP, RBBP7, EEF1A1, H2AJ, NFIL3, GPS2, ALDH8A1, PTBP1, BCL9, ERCC6, UBE3C, RPL17, NKRF, ELAVL1, PIK3CA,
KPNA4, AKT1, HLF, HNRNPA0, RPL12, PHC2, WASF2, ZNF717, NCAPH2, H3-4, EHMT1, CAMK2G, RPL32, RPS8, HNRNPF, CCDC148, HDAC10, DDX6, TUBA1A, KAT2B, H2BC11, MOV10, YWHAE, DYNLL1, ACTA1,
SAP18, RPS9, LRRC47, CEP135, LGALS3BP, HNRNPA3, MYO1B, H3C2, RPL26, NCOR2, NLN, AIFM1, CNP, KRI1, ACLY, SAMHD1, RPL6, STAU1, PCNA, RPL27, EFTUD2, EZH2, YTHDC2, NUMA1, HMGN5,
AP1G2, SUZ12, STK4, ABCE1, BARD1, SMARCA5, RNF2, DDB1, NOMO2, EHMT2, H2AX, DIAPH1, DIS3, H2BC26, RPL35, CREBBP, DDX17, LRRK2, RBM39, SSB, EID1, GATAD2A, IGHA1, CDK2, ESCO2,
MRPL12, CBX5, ADAR, TRAP1, SF3B2, RPL11, NOA1, PPIA, HDAC1, RUVBL1, AURKB, HSPD1, H2BC7, RPS18, PCBP2, NISCH, HDAC2, FARSA, PIK3R3, CHAF1B, RRP8, KHDRBS1, SMARCA4, SLC25A11, NFKB2,
SPTLC1, PCMT1, RPL27A, SPAG9, NUCLEOLIN, SUMO1, EDC4, SUDS3, RPSA, ADNP2, BMI1, CBX3, MAP3K8, MYBBP1A, ZBED4, RPS4X, DACT1, HNRNPA1, CBX8, ENO1, ACTG1, BRCA1, ELP4, CHD1L, MMS19,
RPL8, SRSF4, RPL26L1, LIG3, PSMD5, NPM1, EIF3L, KPNB1, HNRNPH2, RPL18A, DHX9, RAD51C, CDK1, YWHAG, EEF1A1P5, POLD1, H2AC20, RO60, ATP2A2, COX6C, BAZ2A, DYNC2H1, ATR, RPS23, H2AC19,
HACD3, RPL22, PIP, RPL14, RPS2, MCCC1, H2AC25, HDAC3, PYGO1, PIK3R1, MTA3, H2AC14, RPL23A, THOC1, HSP90AB1, TUFM, SF3B3, PPP1R3A, PKM, WASF1, KDM1A, DDX5, KAT5, YBX3, BPTF,
ILF3, AP2M1, HSPB1, CKB, XRCC5, LTV1, TCF7, MSH5, TEX15, H2AZ2, H2AC13, ESF1, UBTF, PHF21A, RPL18, MAPK14, CALML5, MYO1C, SLC25A6, PSMC6, ERH, DNMT3B, VPS4A, PCCA, POTEE,
H3-3A, DDX3X, RPS3A, DTNA, H2BC12, RPL21, RPL13, RTL9, CCT3, PYGB, ATXN2L, ALYREF, RPL23, LBR, ARID4B, SRP9, PUM3, IGF2BP1, RPA3, H1-4, PARP1, PCGF6, SIN3A, ARID4A, PGM3,
BCL9L, PTCD3, UBE2O, RNF40, GTPBP4, SLC25A5, CSNK2B, HMG20B, H2AC6, RPL10A, RPS5, HNRNPC, RPS20, H2BC17, PDCD11, RPL36AL, CBX4, ACTR1B, UBC, BLOC1S1, NTPCR, MIB2, SSRP1, H2AC4, ACP2,
SSH1, RTRAF, PABPN1, DGKZ, SENP3, NUP133, ZMYM4, KHSRP, ASH2L, RPL7, SAP130, H2BC21, XRCC6, PPAN, PYCR1, KRR1, H2BC15, PCCB, APP, PRPF6, RPS24, RPL36, CCNB1, H2AC7, TBL1XR1,
TUBA1C, YME1L1, EED, RPL24, ACTG2, RPS26, NCOR1, PABPC4, UHRF1, FAU, H2BC18, RALY, PIK3R2, CYFIP1, TUT4, FBL, GNL3, ACSL5, ADNP, RAD17, TSR1, CBX2, PCGF5, DHX15, ZNF33A,
MAGED2, MEN1, HELLS, RPS6KA3, CSNK2A1, PSMD6, SETD2, DDX21, NUP160, MACROH2A1, TNFRSF1A, SLC25A1, FUS, DYRK1A, RPS12, PYGO2, WDR5, YWHAB, HNRNPL, ICAM1, NCLN, RING1, MCM3, PCGF3, MSH2,
H3C15, NBN, POTEF, SIN3B, PTGS2, PSMD2

Gene list: HIST1H2BB
histone cluster 1, H2bb. Histones are basic nuclear proteins that are responsible for the nucleosome structure of the chromosomal fiber in eukaryotes. Nucleosomes consist of approximately 146 bp of DNA wrapped around a histone octamer composed of pairs of each of the four core histones (H2A, H2B, H3, and H4). The chromatin fiber is further compacted through the interaction of a linker histone, H1, with the DNA between the nucleosomes to form higher order chromatin structures. This gene is intronless and encodes a member of the histone H2B family. Transcripts from this gene lack polyA tails; instead, they contain a palindromic termination element. This gene is found in the large histone gene cluster on chromosome 6p22-p21.3. [provided by RefSeq, Jul 2008] (NCBI Entrez Gene Database, 3018)
Link: http://www.ncbi.nlm.nih.gov/gene/3018
